Organism: Caenorhabditis elegans
Source: Gene Ontology annotations
Aspect: biological process
Evidence codes: ISS sequence or structural similarity

Genes annotated directly (1):
- tomm-70 (Mitochondrial import receptor subunit tomm-70): involved in, ISS

GO term: positive regulation of interferon-beta production
Any process that activates or increases the frequency, rate, or extent of interferon-beta production.
Identifier: GO:0032728
Synonyms: positive regulation of IFN-beta production; up regulation of interferon-beta production; up-regulation of interferon-beta production; upregulation of interferon-beta production
Parent terms: is a positive regulation of type I interferon production; is a regulation of interferon-beta production
Regulates: positively regulates interferon-beta production
